Compound: WAY-603816
Species: Homo sapiens
Database: Probes & Drugs

Targets (17):
- ALOX12 (arachidonate 12-lipoxygenase, 12S type): biochemical pActivity 5.3
- AMPC: biochemical pActivity 5.3
- CAWG_05553: cellular pActivity 5.7
- FBXO3 (F-box protein 3): biochemical pActivity 5.05
- FTL (ferritin light chain): biochemical pActivity 4.25
- HSP90AA1 (heat shock protein 90 alpha family class A member 1): biochemical pActivity 5.12
- HTT (huntingtin): biochemical pActivity 5.45
- KDM4E (lysine demethylase 4E): biochemical pActivity 4.65
- LEF: biochemical pActivity 5.1
- LMNA (lamin A/C): biochemical pActivity 5.05
- MAPK1 (mitogen-activated protein kinase 1): biochemical pActivity 4.8
- MAPT (microtubule associated protein tau): biochemical pActivity 4.5
- NPSR1 (neuropeptide S receptor 1): biochemical pActivity 5.2
- PF3D7_1443900: biochemical pActivity 5.11
- RORC (RAR related orphan receptor C): biochemical pActivity 6.02
- SKA: biochemical pActivity 5.67
- TP53 (tumor protein p53): biochemical pActivity 5.15
